Danshen extract
Homo sapiens, Harmonizome dataset CTD Gene-Chemical Interactions

Link: http://ctdbase.org/detail.go?type=chem&acc=C515567
Set type: chemical
Association: gene-chemical associations by manual literature curation
Measurement: association by literature curation

Genes (8):
- GNAQ (G protein subunit alpha q)
- CYCS (cytochrome c, somatic)
- IGF2R (insulin like growth factor 2 receptor)
- BAD (BCL2 associated agonist of cell death)
- BCL2L1 (BCL2 like 1)
- CASP3 (caspase 3)
- CALCA (calcitonin related polypeptide alpha)
- IGF2 (insulin like growth factor 2)
